Organism: Drosophila melanogaster
Source: Alliance of Genome Resources disease annotations
Evidence codes: IEA electronic annotation

Associated genes (1):
- sll (slalom): implicated via orthology, IEA based on SLC35B2 (Hsa)

Disease: hypomyelinating leukodystrophy 26
A hypomyelinating leukodystrophy characterized by severe psychomotor delay, predominantly involving motor and expressive language development, cerebral and cerebellar atrophy, and corpus callosum hypoplasia that has material basis in homozygous mutation in the SLC35B2 gene on chromosome 6p21.
Identifier: DOID:0070403
Synonyms: Chondrodysplasia with hypomyelinating leukodystrophy; HLD26; Hypomyelinating leukodystrophy 26 with chondrodysplasia
Parent terms: is a autosomal recessive disease; is a hypomyelinating leukodystrophy; is a osteochondrodysplasia
